Organism: Mus musculus
Source: Enrichr library MGI Mammalian Phenotype 2017
Set type: genes associated with a phenotype

Genes (14):
- Gli3 (GLI-Kruppel family member GLI3)
- Zeb1 (zinc finger E-box binding homeobox 1)
- Eya1 (EYA transcriptional coactivator and phosphatase 1)
- Otx2 (orthodenticle homeobox 2)
- Pdgfc (platelet-derived growth factor, C polypeptide)
- Chuk (conserved helix-loop-helix ubiquitous kinase)
- Apaf1 (apoptotic peptidase activating factor 1)
- Dlx5 (distal-less homeobox 5)
- Tgfb3 (transforming growth factor, beta 3)
- Bmp7 (bone morphogenetic protein 7)
- Fgfr2 (fibroblast growth factor receptor 2)
- Cdon (cell adhesion associated, oncogene regulated)
- Pak1ip1 (PAK1 interacting protein 1)
- Ift27 (intraflagellar transport 27)

Gene list: MP:0002239 abnormal nasal septum morphology
